Organism: Drosophila melanogaster
Source: Alliance of Genome Resources disease annotations
Evidence codes: IEA electronic annotation

Associated genes (1):
- Epg5 (ectopic P-granules autophagy protein 5): implicated via orthology, IEA based on EPG5 (Hsa)

Disease: neurodevelopmental disorder with parkinsonism or other movement abnormalities
An autosomal recessive intellectual developmental disorder that is characterized by mild to severe developmental delay or intellectual disability and movement abnormalities including spasticity, early onset-parkinsonism with dystonia, myoclonus, or a combination of these and that has material basis in homozygous or compound heterozygous mutation in the EPG5 gene on chromosome 18q12-q21.
Identifier: DOID:0051076
Synonyms: NEDPAM
Parent terms: is a autosomal recessive intellectual developmental disorder
